Organism: Homo sapiens
Source: miEAA, GO Annotations indirect mature

microRNAs (298):
hsa-miR-887-5p hsa-miR-363-3p hsa-miR-4481 hsa-miR-766-3p hsa-miR-3683 hsa-miR-3679-3p hsa-miR-6883-5p hsa-miR-3122 hsa-miR-3924 hsa-miR-1248 hsa-miR-4271 hsa-miR-4287 hsa-miR-4455 hsa-miR-5010-5p hsa-miR-15b-5p hsa-miR-2392 hsa-miR-764 hsa-miR-5196-5p hsa-miR-548ak hsa-miR-548a-5p hsa-miR-3173-5p hsa-miR-548as-3p hsa-miR-4668-5p hsa-miR-4665-5p hsa-miR-1237-3p
hsa-miR-3667-3p hsa-miR-6769a-3p hsa-miR-5001-3p hsa-miR-548aj-3p hsa-miR-6859-3p hsa-miR-4433a-3p hsa-miR-6788-5p hsa-miR-508-5p hsa-miR-4723-5p hsa-miR-1272 hsa-miR-92a-3p hsa-miR-196a-3p hsa-miR-6124 hsa-miR-8057 hsa-miR-548at-3p hsa-miR-424-5p hsa-miR-4745-5p hsa-miR-183-3p hsa-miR-338-5p hsa-miR-490-3p hsa-miR-4756-5p hsa-miR-4524a-5p hsa-miR-6796-3p hsa-miR-149-3p hsa-miR-548ap-5p
hsa-miR-1252-5p hsa-miR-548w hsa-miR-6758-5p hsa-miR-4685-3p hsa-miR-3652 hsa-miR-122-5p hsa-miR-1273c hsa-miR-651-3p hsa-miR-4533 hsa-miR-3147 hsa-miR-2053 hsa-miR-520h hsa-miR-4525 hsa-miR-660-5p hsa-miR-4719 hsa-miR-210-5p hsa-miR-1295b-5p hsa-miR-3665 hsa-miR-891a-3p hsa-miR-6838-5p hsa-miR-552-5p hsa-miR-4468 hsa-miR-3925-3p hsa-miR-623 hsa-miR-3920
hsa-miR-4795-3p hsa-miR-5011-5p hsa-miR-6801-3p hsa-miR-548a-3p hsa-miR-6785-5p hsa-miR-520g-3p hsa-miR-6783-5p hsa-miR-4433b-3p hsa-miR-186-3p hsa-miR-30c-1-3p hsa-miR-548au-5p hsa-miR-6516-3p hsa-miR-3173-3p hsa-miR-6741-3p hsa-miR-6735-5p hsa-miR-3692-3p hsa-miR-4739 hsa-miR-6849-3p hsa-miR-8084 hsa-miR-1193 hsa-miR-15a-5p hsa-miR-5692c hsa-miR-1207-3p hsa-miR-4725-3p hsa-miR-7843-5p
hsa-miR-548c-5p hsa-miR-6779-5p hsa-miR-548x-3p hsa-miR-3689b-3p hsa-miR-302c-5p hsa-miR-497-5p hsa-miR-5692b hsa-miR-548t-3p hsa-miR-6499-3p hsa-miR-4755-5p hsa-miR-298 hsa-miR-3121-5p hsa-miR-6509-3p hsa-miR-374a-5p hsa-miR-7153-3p hsa-miR-495-3p hsa-miR-10a-3p hsa-miR-548ad-5p hsa-miR-4632-5p hsa-miR-4789-5p hsa-miR-625-5p hsa-miR-1827 hsa-miR-765 hsa-miR-548ar-5p hsa-miR-6890-3p
hsa-miR-4728-5p hsa-miR-6513-5p hsa-miR-4649-3p hsa-miR-922 hsa-miR-3198 hsa-miR-3689c hsa-miR-7851-3p hsa-miR-6129 hsa-miR-4793-3p hsa-miR-4267 hsa-miR-7703 hsa-miR-146b-3p hsa-miR-1296-3p hsa-miR-548aq-5p hsa-miR-548y hsa-miR-211-5p hsa-miR-548k hsa-miR-1227-3p hsa-miR-6780b-5p hsa-miR-1277-5p hsa-miR-6873-5p hsa-miR-1912-3p hsa-miR-7156-3p hsa-miR-1206 hsa-miR-548i
hsa-miR-7111-5p hsa-miR-92b-3p hsa-miR-564 hsa-miR-548l hsa-miR-548am-5p hsa-miR-665 hsa-miR-548ay-3p hsa-miR-7106-5p hsa-miR-6879-5p hsa-miR-4707-3p hsa-miR-548bb-5p hsa-miR-218-5p hsa-miR-3180-5p hsa-miR-657 hsa-miR-504-3p hsa-miR-5006-3p hsa-miR-548ae-3p hsa-miR-548aa hsa-miR-382-3p hsa-miR-548j-5p hsa-miR-339-5p hsa-miR-4425 hsa-miR-335-3p hsa-miR-6825-5p hsa-miR-6133
hsa-miR-624-5p hsa-miR-1321 hsa-miR-16-5p hsa-miR-1273h-5p hsa-miR-6892-3p hsa-miR-6780a-5p hsa-miR-335-5p hsa-miR-3613-5p hsa-miR-367-3p hsa-miR-383-3p hsa-miR-6511b-5p hsa-miR-6799-5p hsa-miR-3135b hsa-miR-4524b-5p hsa-miR-5582-3p hsa-miR-8054 hsa-miR-6891-5p hsa-miR-5693 hsa-miR-4723-3p hsa-miR-450a-1-3p hsa-miR-4436b-3p hsa-miR-6870-5p hsa-miR-4446-5p hsa-miR-548ah-3p hsa-miR-143-5p
hsa-miR-2276-3p hsa-miR-4428 hsa-miR-548am-3p hsa-miR-3183 hsa-miR-6799-3p hsa-miR-1910-3p hsa-miR-6512-3p hsa-miR-150-5p hsa-miR-195-5p hsa-miR-369-3p hsa-miR-548aq-3p hsa-miR-6127 hsa-miR-4637 hsa-miR-25-3p hsa-miR-204-5p hsa-miR-24-3p hsa-miR-3163 hsa-miR-6748-3p hsa-miR-1275 hsa-miR-6868-3p hsa-miR-550b-2-5p hsa-miR-590-3p hsa-miR-30c-2-3p hsa-miR-190a-3p hsa-miR-204-3p
hsa-miR-30b-3p hsa-miR-642b-5p hsa-miR-548e-3p hsa-miR-8063 hsa-miR-33a-3p hsa-miR-7-1-3p hsa-miR-137-3p hsa-miR-3650 hsa-miR-6791-5p hsa-miR-4705 hsa-miR-548ap-3p hsa-miR-548as-5p hsa-miR-4292 hsa-miR-4452 hsa-miR-4646-5p hsa-miR-6778-3p hsa-miR-548h-5p hsa-miR-4472 hsa-miR-7850-5p hsa-miR-3913-5p hsa-miR-5186 hsa-miR-548j-3p hsa-miR-5688 hsa-miR-548av-5p hsa-miR-4309
hsa-miR-548az-3p hsa-miR-5698 hsa-miR-646 hsa-miR-7976 hsa-miR-3655 hsa-miR-6720-5p hsa-miR-3662 hsa-miR-6858-3p hsa-miR-374b-5p hsa-miR-6505-5p hsa-miR-4779 hsa-miR-548f-3p hsa-miR-3616-3p hsa-miR-548b-5p hsa-miR-6811-5p hsa-miR-3649 hsa-miR-32-5p hsa-miR-4510 hsa-miR-7-2-3p hsa-miR-4282 hsa-miR-4430 hsa-miR-503-5p hsa-miR-6083 hsa-miR-409-3p hsa-miR-6769b-3p
hsa-miR-548d-5p hsa-miR-6511a-5p hsa-miR-548o-5p hsa-miR-874-3p hsa-miR-3689a-3p hsa-miR-4747-5p hsa-miR-4790-3p hsa-miR-670-3p hsa-miR-559 hsa-miR-642a-5p hsa-miR-374b-3p hsa-miR-548ar-3p hsa-miR-6074 hsa-miR-548ae-5p hsa-miR-2276-5p hsa-miR-6130 hsa-miR-548ab hsa-miR-5584-3p hsa-miR-4698 hsa-miR-4436b-5p hsa-miR-4447 hsa-miR-6810-3p hsa-miR-548ay-5p

microRNA set: apoptotic process involved in development (GO:1902742)
